microRNA set: galactosylceramidase activity (GO:0004336)
Species: Mus musculus
Database: miEAA, GO Annotations indirect mature

microRNAs (1):
mmu-miR-301b-3p
